early-onset dystonia and/or spastic paraplegia
Xenopus tropicalis, Alliance of Genome Resources disease annotations

A dystonia characterized by variable onset of dystonia, spasticity, or both that has material basis in heterozygous mutation in the ATP5MC3 gene on chromosome 2q31.1.

Identifier: DOID:0070445
Synonyms: ATP5G3-ASSOCIATED DISORDER; DYTSPG
Parent terms: is a autosomal dominant disease; is a hereditary spastic paraplegia; is a dystonia
Evidence codes: IEA electronic annotation

Associated genes (2):
- atp5mc2 (ATP synthase membrane subunit c locus 2): implicated via orthology, IEA based on ATPsynC (Dme)
- atp5mc3 (ATP synthase membrane subunit c locus 3): implicated via orthology, IEA based on ATP5MC3 (Hsa), ATPsynC (Dme)
